MAK (male germ cell associated kinase)
Homo sapiens, KEA3, STRING library

Content: functional partners from STRING

Associated proteins (402):
EFEMP1, KIF17, UPF2, CCNB1, IFT56, FOLH1, SLC2A13, FGG, ARPP19, HDAC3, DYNC2LI1, PPIA, RP1L1, IFT22, WDR35, PIAS2, TAF6L, KMT2E, CAT, TRIL, MCM3, PLD2, IFT46, PTPRK, MOK,
MKS1, GNAI2, SF1, SIN3A, NEDD9, IFT81, DGKB, TRIM61, IFT57, IFT88, ZNF513, PIEZO1, HDAC2, SERINC1, RHO, MAPK7, CDC20, GNAZ, CDC14B, AGL, MKKS, GUCY2D, TTR, EIF3I, NCOA6,
IMPG2, CNGA1, MAGEA11, MAPK13, MFSD2A, CCNC, CCNQ, CRK, RDH12, CDH1, GALK2, ANKRD52, ELOVL5, SSTR3, FOXE1, HEXIM1, RD3, TEN1-CDK3, SCYL3, IFT70B, RPE65, CC2D2A, CEP290, SPTLC2, METTL3,
SLC75A1, MXRA7, SIN3B, ATR, TMPRSS2, ADCK1, SLC2A8, VRK1, RANBP2, TLE5, AAK1, STIM1, USH1C, BAG2, RLBP1, BBS7, PELI3, MCM2, TUB, IFT52, INPPL1, TINAG, PRLH, TSN, GNAT2,
TMTC3, GNA14, AFG2B, TINAGL1, HDAC1, SLC2A10, MAGI3, FLG, CDK13, A1BG-AS1, HEATR6, WDR17, CCNT2, RPGRIP1, PRPH2, MUCL3, DMD, NECTIN3, SCAF8, RAB5A, SNRPE, OTX2, MCM9, MCM7, GNAQ,
TBL1X, CLK3, MFSD12, PLD1, FKTN, GNA13, HUNK, MAST1, NRM, PPIF, CHD7, DCX, CDK4, MCMDC2, CCNT1, GUCA1B, CRISP2, CSNK2B, ARL6, ADGRV1, CDC7, SIRT5, INPP1, NCOA3, FAM161A,
BBS4, PELI1, GNAI1, KIF3A, HORMAD2, RGS9, MAPK11, COPS2, GREB1, CCNK, DYNC2I1, GNGT1, INTU, HDAC8, SFI1, CPS1, TLN1, CDKL5, BBS2, IFT140, KIFAP3, CDK3, SCN4A, TULP3, SLC3A2,
NR2E3, ENSA, FZR1, MFSD2B, DNAJB6, KATNIP, CCNG1, ARL13B, ANKRD28, CCNA2, GP1BA, GCLC, ANAPC13, WDR38, ORC3, SMARCA4, RPA4, CDC27, MAPK3, GNAS, ASF1A, GNAL, PDHX, ANKRD50, CRX,
TGM6, NDUFS5, MAPK14, IFT70A, ACYP1, DYRK1A, TMEM67, CFAP418, TBL1XR1, MCM5, TSPAN12, DCLK1, CRB1, PPIAL4G, TCF25, SLC2A12, CROCC, TTC8, PLK4, DARS1, MCM4, IGSF3, CDKL2, USH2A, DCDC2C,
CLK2, CDC6, PI4KB, PELI2, GCM2, FKBP5, CDK2, CCNB2, CDKL3, NOTO, DMP1, CILK1, TBC1D32, SPO11, GP9, CDK1, HEXIM2, SYCP2L, RCC1, IFT43, CALB2, PRDX2, FZD4, GCM1, BBS9,
CDC14A, ORC4, CLK4, CDK17, ACAA1, GNA11, PSMD11, ORC1, MAD2L2, CDKN2AIP, CFAP20, MAPK6, PROK2, LEO1, CCNH, SIRT1, KCNA2, ABCA4, IFT54, LZTFL1, RPA2, GNAO1, CDK16, ZNF558, PCARE,
RCVRN, FBXO9, WDR19, NAALAD2, ADCY3, VWF, LRRC15, STN1, RSPH3, DCDC2B, RTRAF, GUCA1A, AR, TTF2, TMEM17, CLRN1, SDC2, GNAT1, RPGR, CC2D2B, GNA12, MELK, RP1, BTBD17, CHEK2,
PPIAL4F, RP9, PRPF8, WHR1, ARHGEF7, ASF1B, MCM6, KCNA3, GNAT3, RPGRIP1L, CRISP3, HESX1, SOD2, IFT80, PLK1, PDE6H, GNAI3, BEST1, ATP2A3, NPVF, KDM6A, IFT172, ELOVL4, EYS, B9D1,
IFT20, CDK15, LRAT, RINT1, IFT38, CNGB3, RFX3, SLC2A6, CSNK1A1, CLPB, EIF5, DCDC2, EVPL, KCNS1, BBS1, TNS3, GNA15, ORC2, HORMAD1, IBSP, DRAM2, ELOVL2, IFT122, EIF2AK2, CNGA3,
KIF6, IFTAP, MCM8, NF1, NUBP1, MAPK15, CACNA2D4, ROS1, RBP3, SCYL1, NCOR2, CNGB1, FSAF1, SHB, ORC5, CREG1, MYO5B, SMARCA2, RMC1, RFX2, OSGIN1, FOXI3, BCAR1, CDKL4, PPIAL4D,
DHDDS, CDK18, PDE6A, MAPK4, GRAMD4, SCN7A, MAPK1, NCOR1, UBE2W, RAD54L2, TFPI, CDK14, RAX2, KIF19, BBS5, PPIAL4A, CDK20, CDK6, RIT2, FOXL1, CDKL1, NPHP4, NPHP1, CABP4, FBXO5,
SLC7A14, ARL3
